Organism: Danio rerio
Source: Gene Ontology annotations
Aspect: molecular function
Evidence codes: IBA biological aspect of ancestor

Genes annotated directly (2):
- p2ry1: enables, IBA
- p2ry2.3: enables, IBA

GO term: A1 adenosine receptor binding
Binding to an A1 adenosine receptor.
Identifier: GO:0031686
Parent terms: is a adenosine receptor binding
